Familial colorectal cancer Type X
Homo sapiens, Orphanet rare diseases and associated genes

A rare inherited cancer-predisposing syndrome characterized by the fulfilment of the Amsterdam criteria for hereditary nonpolyposis colorectal cancer (HNPCC) but without alterations, either somatic or germline, in the DNA mismatch repair (MMR) genes.

Identifier: ORPHA:440437
Parent terms: is a Hereditary nonpolyposis colon cancer

Associated genes (10):
- ATM (ATM serine/threonine kinase): disease-causing germline mutation(s), PMID:36370464
- BMPR1A (bone morphogenetic protein receptor type 1A): disease-causing germline mutation(s), PMID:21640116
- BRCA2 (BRCA2 DNA repair associated): disease-causing germline mutation(s), PMID:36370464
- CHEK2 (checkpoint kinase 2): disease-causing germline mutation(s), PMID:17106448
- MUTYH (mutY DNA glycosylase): disease-causing germline mutation(s), PMID:24691292 PMID:23007840
- NPAT (nuclear protein, coactivator of histone transcription): disease-causing germline mutation(s), PMID:38778081
- POLD1 (DNA polymerase delta 1, catalytic subunit): disease-causing germline mutation(s), PMID:28306219
- POLE (DNA polymerase epsilon, catalytic subunit): disease-causing germline mutation(s), PMID:23263490 PMID:36370464
- RPS20 (ribosomal protein S20): disease-causing germline mutation(s), PMID:24941021
- SEMA4A (semaphorin 4A): disease-causing germline mutation(s), PMID:25307848
